Gene set: Sleep Disorders
Species: Homo sapiens
Database: Enrichr library DisGeNET
Set type: genes associated with a disease
Resource: https://www.disgenet.org

Genes (47):
ABCB1 AHR APOE ATXN2 BHLHE41 BMAL1 CACNA1C CDKL5 CHRNA4 CHRNB2 CLOCK CRH CSF2 CSNK1E ESR2 FKBP4 FKBP5 GNAO1 HCRT HLA-DQB1 HLA-DQB2 HRH3 HTR7 IL1B KAT5
KCNJ11 LAMC2 LEP LRRK2 LY6E MECP2 MT2A MTNR1B OPN4 PAX6 PER2 PER3 POMC PRNP PROK2 PROKR2 REM1 SLC6A3 SLC6A4 SNORD116@ TFAP2B TPTEP2-CSNK1E
